# Pentose Phosphate Pathway

Organism: Mus musculus
Source: PathWhiz, Enrichment Map gene sets
Note: members projected from human orthologs

Genes (13):
- Aldob (aldolase B, fructose-bisphosphate)
- Dera (deoxyribose-phosphate aldolase)
- Fbp2 (fructose bisphosphatase 2)
- Gpi1 (glucose-6-phosphate isomerase 1)
- H6pd (hexose-6-phosphate dehydrogenase (glucose 1-dehydrogenase))
- Pfkm (phosphofructokinase, muscle)
- Pgd (phosphogluconate dehydrogenase)
- Prpsap1 (phosphoribosyl pyrophosphate synthetase-associated protein 1)
- Rbks (ribokinase)
- Rpe (ribulose-5-phosphate-3-epimerase)
- Rpia (ribose 5-phosphate isomerase A)
- Taldo1 (transaldolase 1)
- Tktl1 (transketolase-like 1)

Identifier: PW064563
